Disease: hypercholanemia, familial, 2
Species: Homo sapiens
Database: GenCC gene-disease validity submissions
Identifier: MONDO:0031003

Genes (1):
- SLC10A1 (solute carrier family 10 member 1): limited (autosomal recessive, Labcorp Genetics (formerly Invitae)) PMID:24867799 PMID:25193235; strong (autosomal recessive, PanelApp Australia) PMID:24867799 PMID:27882152
